Organism: Homo sapiens
Source: ChEA3 tissue library, lung
Content: genes co-expressed with the factor in samples of this tissue

Co-expressed genes (300):
MTHFR, RP4-796I17.5, MTND2P24, RP11-1109M24.13, NEDD8-MDP1, BIVM, UROS, TBC1D20, SERBP1P1, POLR3K, NPAP1P2, ZNF587B, POLR2M, PNISR, RHBG, L3MBTL4, SLC37A3, APEX2, APELA, MTCO1P53, UPB1, NAP1L6P, NICN1, FHIP2A, ZBP1,
WDR59, OR10V3P, CRIPTO, PSMB7, HGSNAT, CCNP, RP11-820K3.3, ZNF101, CTD-2528L19.3, DGCR8, PRKXP1, DNAAF10, CLDN19, ZNF575, LAMC3, HEATR4, RP11-1109M24.14, AC113404.1, GALNT9, CTD-2192J16.17, SYT17, SLC25A41, HES2, BHMT2, EFCAB5,
UNGP1, TMEM116, COQ4, PALM, CASQ1, CRYGS, NFATC4, RBM3, BRCA1, TBX19, DOCK8-AS1, RP11-542C16.2, EXO5, DHFR2, FANCE, AGPAT4, KIAA1614, RP4-635E18.9, RP11-428G5.7, NUFIP1, RUSC1, PHF12, STEEP1, CEP135, AZI2,
KCNAB3, SLC35G5, SVOP, ASCC3, KREMEN1, LRTM2, CCDC28A-AS1, NUDT6, WDR7, PRKRA, SH3GL1, SLC3A1, RP11-791G16.2, HSPD1P6, PCDH11Y, DTWD1, ANKRD26, RP11-209M4.1, CDPF1, BORCS7, WDR73, RP11-58E21.1, SIN3B, KCNT1, OLA1P2,
RPL5P4, FAIM, RADIL, CCZ1B, CNGA1, RPSAP36, MGC2752, C19orf25, VAX1, LAX1, EIF1AD, SLC19A4P, EEF1DP3, KLB, PEX16, SDE2, HIC1, RSPO1, ZNF644, NMNAT1, FBXO46, LILRA2, GEMIN6, CTD-2179L22.1, MYO18A,
ZNF257, PTCD2, KIAA1755, STX8, XRN2, MAGEA10, LSAMP, SSX5, ZNF232, PDHX, PLA2G6, GSDMA, B3GALT5, NLRP8, NME6, IL11RA, PNPLA2, RPL26P19, MRPL48, ZNF292, CLNK, MSRB2, TUBB4A, PRKCZ, RP11-570L14.1,
SLFN12, DDX50P1, SLC9A4, ADGRF2P, TNRC6A, GOLGA8B, TMC7, RP11-809N15.3, RP1-217P22.2, ZBTB3, KLHL8, NBPF11, IL7, NAV2, TAC4, ZNF85, IL12RB1, PCDH11X, ZNF84, FYB2, F8A1, RP11-574E24.3, FAM50A, UNC45B, GSTT4,
STKLD1, H3P16, TADA3, NUCKS1, GIMAP2, MED15P9, PLA2G2C, ZSCAN12, COL9A1, SLC38A6, PRG2, ARL14EP, LPAR1, MALSU1, SLAMF6, TIGD7, HNF4G, ARHGAP42P4, ATP2B2, ZNF528, SLC25A35, GOLGA6L4, RASL10B, CARS2, COX19,
ATP5MF, AARD, SENP8, RUFY3, PMM1, ZNF43, ELMOD3, BICRA, SPMIP8, ZNF621, NRDE2, PCDHA9, RP11-270M14.1, CCM2, PLAC9, ANG, UVSSA, RP11-461G12.2, PRKN, ZFYVE21, MYL10, LHFPL5, ZBTB35, LACC1, BRF2,
RSPRY1, NUMBL, GPX7, MRPS31P5, ADGRD2, AC129778.2, PRPF40A, LRRN4CL, DENND4C, CDC20B, CEACAM8, DCLRE1C, ANKRD19P, ZNF829, PACS2, UPF3A, KCNK10, ZNF432, KCNG4, XRRA1, SUN3, IQANK1, UFC1, NPAP1P3, TMEM145,
ZNF684, PYROXD1, GGA1, BTNL9, DNAJB7, PRXL2C, RPL7P9, ZNF704, BAG2, GGCX, KCTD19, RSU1P2, N4BP2L2, GTF2H2C, NTAN1, ZNF876P, ZNF789, MAST1, PTK6, SUGP2, PPRC1, SH2D3A, SNUPN, PHLDB1, EXOC3L4,
TMEM108, UROD, MAPDA, ZFAND4, RP11-12A20.7, MIA2, CD38, NFATC2IP, TRNP1, PLA2G4E, PURA, KRIT1, SLC1A2, ZNF669, FHIT, PLEKHG3, CLEC3A, RP11-44D5.1, LPAR3, CEP78, CALM1, METTL25, SYAP1, POLR2J2, SCN1A

Transcription factor: ZNF577 (zinc finger protein 577)
